Organism: Mus musculus
Source: MSigDB 2026.2.Mm, GO biological process

Members (103):
Pla2g3, Slc43a2, Rgs2, Acsl5, Erfe, Arl6ip5, Slc38a3, Stxbp1, Ces1g, Cltrn, Ces1a, Slc17a8, Arg2, Akt2, Rab3gap1, Syk, Ces1e, Avp, Il1a, Acsl1, Nr3c1, Ptges, Sstr4, Acsl4, Lep,
Arhgef11, Abcb11, Abat, Ptgs2, Slc7a5, Fabp3, Slc36a2, Acsl6, Oxt, Gabbr1, Arl6ip1, Cldn2, Repin1, Npy5r, Homer2, Snap25, Cck, Dpysl2, Cyp4f15, Akt1, Dtnbp1, Psen1, Il1rn, Snca, Grm7,
Adora1, Slc12a2, Arg1, Irs2, Ces1f, Ptger2, Trh, Htr1b, Agt, Htr6, Hrh2, Rgs4, Tnfsf11, Adora2a, Slc6a1, Mif, Septin2, Htr1a, Pla2g6, Syt4, Atp5pf, Edn1, Sv2a, Avpr1a, Slc43a1,
Grm2, Pla2g10, Pla2g4a, Itgb1, Tnf, Per2, Slc38a2, Thbs1, P2ry2, Hrh3, Eprs1, Prkg1, Grik1, Pla2r1, Fis1, Map2k6, Mapk9, Ace2, Kmo, Tnfrsf11a, Htr2c, Avpr1b, Grin2b, Agtr2, Ntsr1,
Fxyd1, Il1b, P2rx7

Gene set: GOBP_REGULATION_OF_ORGANIC_ACID_TRANSPORT
regulation of organic acid transport
Exact source: GO:0032890
